Curated Gene Ontology annotations of one organism
Evidence codes: ISS sequence or structural similarity

cytochrome-c oxidase activity (molecular function, GO:0004129)
- MT-CO2 (Cytochrome c oxidase subunit 2): enables, ISS; contributes to, ISS

mitochondrial inner membrane (cellular component, GO:0005743)
- MT-CO2: located in, ISS

respiratory chain complex IV (cellular component, GO:0045277)
- MT-CO2: part of, ISS

Organism: Taterillus emini
